Organism: Homo sapiens
Source: Probes & Drugs

Targets (9):
- SLC28A3 (solute carrier family 28 member 3): cellular pActivity 4.8
- HPGD (15-hydroxyprostaglandin dehydrogenase): biochemical pActivity 4.45
- SLC5A3 (solute carrier family 5 member 3): inhibitor
- SLC5A1 (solute carrier family 5 member 1): inhibitor; biochemical pActivity 6.68; cellular pActivity 6.7
- PPO2: biochemical pActivity 4.19
- SLC5A11 (solute carrier family 5 member 11): inhibitor; biochemical pActivity 4.1
- EPHX2 (epoxide hydrolase 2): biochemical pActivity 4.38
- SLC5A2 (solute carrier family 5 member 2): biochemical pActivity 7.46; cellular pActivity 7.17
- SLC28A2 (solute carrier family 28 member 2): biochemical pActivity 4.0

Compound: PHLORIZIN
